transcription initiation-coupled chromatin remodeling
Sus scrofa, Gene Ontology annotations

An epigenetic mechanism of regulation of gene expression that involves chromatin remodeling to capacitate gene expression by either modifying the chromatin fiber, the nucleosomal histones, or the DNA.

Identifier: GO:0045815
Synonyms: chromatin-mediated maintenance of transcription; epigenetic maintenance of chromatin in transcription-competent conformation; maintenance of chromatin in transcription-competent conformation; transciptional initiation-coupled chromatin remodeling; transcription initiation coupled chromatin remodeling; transcription initiation coupled chromatin remodelling
Parent terms: is a positive regulation of gene expression, epigenetic; part of transcription initiation at RNA polymerase II promoter
Child terms with annotated genes: positive regulation of gene expression via chromosomal CpG island demethylation (6)
Aspect: biological process
Evidence codes: IBA biological aspect of ancestor; IEA electronic annotation; ISS sequence or structural similarity

Genes annotated directly (4):
- FAM47E (family with sequence similarity 47 member E): involved in, IBA; IEA
- MEN1 (menin 1): involved in, IBA; IEA
- MYOCD (myocardin): involved in, IEA; ISS
- SPI1 (Spi-1 proto-oncogene): involved in, ISS

Genes annotated directly: involved in, IEA (24):
- ARID5B (AT-rich interaction domain 5B)
- ASH2L (ASH2 like, histone lysine methyltransferase complex subunit)
- ATF2 (activating transcription factor 2)
- BRD7 (bromodomain containing 7)
- CTCFL (CCCTC-binding factor like)
- DPY30 (dpy-30 histone methyltransferase complex regulatory subunit)
- EP300 (E1A binding protein p300)
- GLYR1 (glyoxylate reductase 1 homolog)
- HEMK2 (HemK methyltransferase 2, ETF1 glutamine and histone H4 lysine)
- KAT7 (lysine acetyltransferase 7)
- KDM5A (lysine demethylase 5A)
- KMT2A (lysine methyltransferase 2A)
- PADI2 (peptidyl arginine deiminase 2)
- PHF2 (PHD finger protein 2)
- PRMT3 (protein arginine methyltransferase 3)
- RBBP5 (RB binding protein 5, histone lysine methyltransferase complex subunit)
- RBM14 (RNA binding motif protein 14)
- SMARCA4 (SWI/SNF related, matrix associated, actin dependent regulator of chromatin, subfamily a, member 4)
- SMARCB1 (SWI/SNF related, matrix associated, actin dependent regulator of chromatin, subfamily b, member 1)
- SMARCD1 (SWI/SNF related, matrix associated, actin dependent regulator of chromatin, subfamily d, member 1)
- SPHK2 (sphingosine kinase 2)
- TRMT112 (tRNA methyltransferase activator subunit 11-2)
- VPS72 (vacuolar protein sorting 72 homolog)
- ZNHIT1 (zinc finger HIT-type containing 1)

Genes annotated directly: involved in, IBA (4):
- STBD1 (starch binding domain 1)
- LOC100624836 (protein FAM47E pseudogene)
- ATAD2 (ATPase family AAA domain containing 2)
- ATAD2B (ATPase family AAA domain containing 2B)

Further genes annotated to more specific terms (6):
AICDA, APEX1, APOBEC1, APOBEC2, EGR1, TET1
